Organism: Homo sapiens
Source: Probes & Drugs

Targets (4):
- CDK1 (cyclin dependent kinase 1): biochemical pActivity 8.96
- ERBB2 (erb-b2 receptor tyrosine kinase 2): biochemical pActivity 5.44
- KDR (kinase insert domain receptor): biochemical pActivity 7.0
- RET (ret proto-oncogene): biochemical pActivity 6.91

Compound: PD084487
